Gene set: regulation of transmembrane transport (GO:0034762)
Species: Danio rerio
Database: FishEnrichr library GO Biological Process 2018
Set type: genes annotated to a Gene Ontology biological process

Genes (26):
kcnj10a, kcnj11, kcnj11l, kcnj12a, kcnj12b, kcnj13, kcnj14, kcnj15, kcnj16a, kcnj19a, kcnj19b, kcnj1a, kcnj1b, kcnj21, kcnj2a, kcnj2b, kcnj3a, kcnj3b, kcnj5, kcnj6, kcnj8, kcnj9, LOC103909814, si:ch211-113j13, stc1l,
wwp2
